translation elongation factor activity
Homo sapiens, miEAA, miRPathDB GO Molecular function mature

microRNAs (18):
hsa-miR-765, hsa-miR-4457, hsa-miR-424-3p, hsa-miR-548ad-3p, hsa-miR-1255b-5p, hsa-miR-1255a, hsa-miR-491-5p, hsa-miR-3175, hsa-miR-3144-5p, hsa-miR-6763-5p, hsa-miR-939-5p, hsa-miR-100-5p, hsa-miR-6754-3p, hsa-miR-1296-3p, hsa-miR-125b-5p, hsa-miR-4748, hsa-miR-3150a-3p, hsa-miR-1343-5p
